acetyl-CoA hydrolase activity
Escherichia coli K-12, Gene Ontology annotations

Catalysis of the reaction: acetyl-CoA + H2O = acetate + CoA + H+.

Identifier: GO:0003986
Parent terms: is a acyl-CoA hydrolase activity
Aspect: molecular function
Evidence codes: IBA biological aspect of ancestor

Genes annotated directly (1):
- scpC (propionyl-CoA:succinate CoA transferase): enables, IBA
